Organism: Rattus norvegicus
Source: Rat Genome Database disease ontology annotations
Evidence codes: ISO sequence orthology

Genes annotated directly (1):
- Rft1 (RFT1 glycolipid translocator homolog): ISO from CTD; ISO from OMIM; ISO from ClinVar PMID:18313027

Disease: congenital disorder of glycosylation In
A congenital disorder of glycosylation I that is characterized by poorly coordinated suck resulting in difficulty feeding and failure to thrive, myoclonic jerks with hypotonia and brisk reflexes progressing to a seizure disorder, roving eyes, developmental delay, poor to absent visual contact, and sensorineural hearing loss and has material basis in homozygous or compound heterozygous mutation in the RFT1 gene on chromosome 3p21.
Identifier: DOID:0080566
Synonyms: CDG1N; CDG In; CDGIn; congenital disorder of glycosylation 1n; congenital disorder of glycosylation, type 1N; congenital disorder of glycosylation, type In
Parent terms: is a congenital disorder of glycosylation type I; is a autosomal recessive disease
